microRNA set: Cardiac Allograft Vasculopathy
Species: Homo sapiens
Database: miEAA, HMDD precursor

microRNAs (2):
- hsa-mir-628
- hsa-mir-92a-2
